# Mitochondrial Large Ribosomal Subunit Assembly (GO:1902775)

Organism: Homo sapiens
Source: Enrichr library GO Biological Process 2026
Set type: genes annotated to a Gene Ontology biological process
Resource: http://www.geneontology.org/

Genes (16):
DDX28 DHX30 FASTKD2 GTPBP10 GTPBP6 MALSU1 MIEF1 MRM2 MRM3 MTERF4 MTG1 MTG2 NDUFAB1 NSUN4 RCC1L TUFM
